# CIITA 18437201 ChIP-ChIP Raji B And iDC Human

Organism: Homo sapiens
Source: Enrichr library ChEA 2022
Set type: target genes near binding peaks of a transcription factor in ChIP experiments
Resource: https://maayanlab.cloud/chea3/

Genes (42):
AP1S2, BTN2A2, C4A, CACYBP, CALML3, CEP63, CNOT7, COG5, DLX6, DVL2, ECSIT, ENO1, FOS, GORASP1, GTPBP3, IQCH, KIR2DL3, KIR2DS4, KIR3DL1, KRT14, KRTAP5-9, LRRC51, MARCO, MAT2A, MRPL47,
MSH3, MYLK, NBPF11, NBPF14, NIN, NPL, PARVG, PLOD3, PSMA2, RBM12B, RNASE7, TLR4, TMED1, TMEM14C, TNFRSF9, TRAF2, ZFAND3

Study: PMID:18437201
